# GO0045987 positive regulation of smooth muscle contraction

Organism: Homo sapiens
Source: miEAA, miRWalk GO mature

microRNAs (58):
hsa-miR-550a-5p hsa-miR-143-3p hsa-miR-99b-3p hsa-miR-92a-3p hsa-miR-744-5p hsa-miR-186-5p hsa-miR-335-5p hsa-let-7a-5p hsa-miR-192-5p hsa-miR-137-3p hsa-miR-296-3p hsa-miR-92b-3p hsa-miR-124-3p hsa-miR-196b-5p hsa-miR-361-5p hsa-miR-26b-5p hsa-miR-215-5p hsa-miR-132-3p hsa-miR-181a-5p hsa-miR-17-5p hsa-miR-320c hsa-miR-26a-5p hsa-miR-18a-3p hsa-miR-122-5p hsa-miR-760
hsa-miR-100-5p hsa-miR-652-3p hsa-miR-128-3p hsa-miR-1908-5p hsa-miR-23b-3p hsa-miR-484 hsa-miR-3934-5p hsa-miR-98-5p hsa-miR-324-3p hsa-miR-877-3p hsa-let-7e-5p hsa-miR-423-5p hsa-miR-99a-5p hsa-miR-708-5p hsa-miR-146b-5p hsa-miR-28-3p hsa-miR-1301-3p hsa-miR-193b-3p hsa-let-7b-5p hsa-miR-320a-3p hsa-miR-1-3p hsa-miR-96-5p hsa-miR-196a-5p hsa-miR-615-3p hsa-let-7c-5p
hsa-miR-101-3p hsa-miR-378a-5p hsa-miR-155-5p hsa-miR-149-5p hsa-miR-199a-5p hsa-miR-16-5p hsa-miR-766-3p hsa-miR-331-3p
